pronephric glomerular capillary
Danio rerio, Alliance of Genome Resources curated wild-type expression

Capillary that is part of the pronephric glomerulus. Glomerular capillary endothelial membranes in zebrafish normally have a fenestrated morphology that is visible at the ultrastructural level.

Identifier: ZFA:0005309
Parent terms: is a anatomical entity; is a capillary; part of pronephric glomerulus
Aspect: zebrafish anatomy

Genes expressed here (3):
- pals1a (protein associated with LIN7 1, MAGUK p55 family member a): (Larval:Protruding-mouth, immunohistochemistry) PMID:23027442
- ephb2a (eph receptor B2a): (Pharyngula:Prim-15, RNA in situ) PMID:20549735; (Hatching:Long-pec, RNA in situ) PMID:20549735
- kdrl (kinase insert domain receptor like): (Pharyngula:Prim-25, RNA in situ) PMID:10885753
